Disease: chronic lymphocytic leukemia
Species: Homo sapiens
Database: Alliance of Genome Resources disease annotations
Description: A lymphocytic leukemia characterized by over production of B-cells and their accumulation in bone marrow and blood.
Identifier: DOID:1040
Synonyms: B-cell chronic lymphocytic leukaemia; chronic lymphatic leukaemia; chronic lymphatic leukemia; chronic lymphocytic leukaemia; chronic lymphoid leukemia; CLL
Parent terms: is a lymphoma; is a lymphoid leukemia
Child terms with annotated genes: prolymphocytic leukemia (1); hairy cell leukemia (2)
Evidence codes: IAGP association of genotype and phenotype; IDA direct assay; IEA electronic annotation; IEP expression pattern

Associated genes (14):
- AK3 (adenylate kinase 3): marker, IEP PMID:27078856
- CD40LG (CD40 ligand): marker, IEP PMID:9450802
- CD79B (CD79b molecule): implicated, IAGP PMID:10753858 | marker, IEP PMID:10753858; IEP PMID:10516749; IEP PMID:10329919; 1 more
- CD86 (CD86 molecule): implicated, IDA PMID:23154584
- IL5 (interleukin 5): marker, IEP PMID:21911837
- IRF4 (interferon regulatory factor 4): implicated, IAGP PMID:21791429; IAGP PMID:20123861; IAGP PMID:20731705; 1 more
- MIR155 (microRNA 155): marker, IEP PMID:29658610
- MIR21 (microRNA 21): marker, IEP PMID:29658610
- MYC (MYC proto-oncogene, bHLH transcription factor): marker, IEP PMID:20956327
- PON1 (paraoxonase 1): implicated, IAGP PMID:26254371
- PTPN22 (protein tyrosine phosphatase non-receptor type 22): marker, IEP PMID:22569400 | implicated, IAGP PMID:23287625
- RPS15 (ribosomal protein S15): implicated via orthology, IEA based on RPS15 (Sce)
- STAT3 (signal transducer and activator of transcription 3): marker, IEP PMID:29658610
- TSR1 (TSR1 ribosome maturation factor): implicated via orthology, IEA based on TSR1 (Sce)

Further genes annotated to more specific terms (3):
- IL1RN (interleukin 1 receptor antagonist)
- JAK3 (Janus kinase 3)
- GPX1 (glutathione peroxidase 1)
